# sh3/sh2 adaptor activity

Organism: Homo sapiens
Source: Harmonizome dataset GO Molecular Function Annotations 2015
Set type: molecular function

Interacting selectively and non-covalently and simultaneously with one or more signal transduction molecules, usually acting as a scaffold to bring these molecules into close proximity either using their own SH2/SH3 domains (e.g. Grb2) or those of their target molecules (e.g. SAM68). (Gene Ontology, GO_0005070)

Genes (52):
- GRAP2 (GRB2 related adaptor protein 2)
- TOB1 (transducer of ERBB2, 1)
- NCK2 (NCK adaptor protein 2)
- SORBS1 (sorbin and SH3 domain containing 1)
- STAP1 (signal transducing adaptor family member 1)
- EPS8 (EGFR pathway substrate 8, signaling adaptor)
- IRS4 (insulin receptor substrate 4)
- ITSN2 (intersectin 2)
- ARHGAP1 (Rho GTPase activating protein 1)
- SH2D1A (SH2 domain containing 1A)
- CRKL (CRK like proto-oncogene, adaptor protein)
- PAG1 (phosphoprotein membrane anchor with glycosphingolipid microdomains 1)
- SLA (Src like adaptor)
- SH2D3C (SH2 domain containing 3C)
- SH2D3A (SH2 domain containing 3A)
- FCRL2 (Fc receptor like 2)
- GRB10 (growth factor receptor bound protein 10)
- SKAP2 (src kinase associated phosphoprotein 2)
- LAT (linker for activation of T cells)
- GRAP (GRB2 related adaptor protein)
- SOCS2 (suppressor of cytokine signaling 2)
- GAB1 (GRB2 associated binding protein 1)
- RUSC1 (RUN and SH3 domain containing 1)
- SKAP1 (src kinase associated phosphoprotein 1)
- GRB14 (growth factor receptor bound protein 14)
- CNTNAP1 (contactin associated protein 1)
- KHDRBS1 (KH RNA binding domain containing, signal transduction associated 1)
- SHB (SH2 domain containing adaptor protein B)
- PTPN11 (protein tyrosine phosphatase non-receptor type 11)
- HSH2D (hematopoietic SH2 domain containing)
- CHN1 (chimerin 1)
- LASP1 (LIM and SH3 protein 1)
- GRB7 (growth factor receptor bound protein 7)
- STAM (signal transducing adaptor molecule)
- NCK1 (NCK adaptor protein 1)
- SLA2 (Src like adaptor 2)
- CD28 (CD28 molecule)
- SRC (SRC proto-oncogene, non-receptor tyrosine kinase)
- VAV3 (vav guanine nucleotide exchange factor 3)
- ARHGAP4 (Rho GTPase activating protein 4)
- SH3BGR (SH3 domain binding glutamate rich protein)
- SH3BP2 (SH3 domain binding protein 2)
- CHN2 (chimerin 2)
- SH3BGRL (SH3 domain binding glutamate rich protein like)
- SH2B2 (SH2B adaptor protein 2)
- ARHGAP6 (Rho GTPase activating protein 6)
- GRB2 (growth factor receptor bound protein 2)
- CRK (CRK proto-oncogene, adaptor protein)
- TP53BP2 (tumor protein p53 binding protein 2)
- BLNK (B cell linker)
- SH2D2A (SH2 domain containing 2A)
- CLNK (cytokine dependent hematopoietic cell linker)

Link: http://amigo.geneontology.org/amigo/term/GO:0005070
